combined oxidative phosphorylation deficiency 49
Homo sapiens, GenCC gene-disease validity submissions

Identifier: MONDO:0033569

Genes (1):
- MIEF2 (mitochondrial elongation factor 2): limited (unknown, Labcorp Genetics (formerly Invitae)) PMID:25058219 PMID:29361167; limited (autosomal recessive, PanelApp Australia) PMID:29361167
